Gene list: EW-16
Species: Homo sapiens
Database: Enrichr library DepMap CRISPR GeneDependency CellLines 2023
Set type: genes whose CRISPR knockout reduces the fitness of a cancer cell line
Resource: https://depmap.org/

Genes (384):
ABHD17A, ADAT3, ADD2, ADRM1, ADSS2, AIFM1, AJM1, AK2, AKR1B15, AMBRA1, ANKRD11, ANKRD36, ARMC10, ARPC2, ASCC3, ASS1, ATAD5, ATMIN, ATP13A1, ATP23, ATP5MG, ATXN10, BAP1, BARD1, BBLN,
BET1, BLTP2, BRAP, BRCA2, BTAF1, C16orf90, C17orf58, C18ORF21, CACYBP, CALML6, CAND1, CARTPT, CBLL1, CCDC144A, CD2BP2, CDIN1, CDK5RAP3, CDS2, CENPO, CEP131, CFDP1, CHTF8, CIRSR, CLTCL1, COA5,
COA7, COG2, COG6, COG7, CORO6, COXFA4, CPAMD8, CS, CTC1, CTDNEP1, CUL2, CWC25, CXCL2, CYC1, DAXX, DCTN1, DDA1, DDX19A, DDX28, DDX43, DET1, DICER1, DIDO1, DLST, DMRTB1,
DNAJB11, DNAJC19, DPH1, DPPA3, DPPA5, DRAP1, DSCC1, DUXA, EDC4, EEF1A1, EEFSEC, EGR2, EIF4H, ELAVL1, ELMO2, ELOF1, ENO1, ENPP7, ERAL1, ERCC1, ESCO2, ETV6, EXOC2, EXOC8, FAAP100,
FAAP24, FAM168A, FAM25A, FANCC, FANCI, FANCL, FANCM, FARS2, FBLIM1, FCGR1A, FCHO2, FEM1B, FERMT2, FLI1, FOXM1, FOXO3B, FURIN, G6PD, GLI1, GLRX3, GLS, GNAQ, GSDMA, H2AC7, HAP1,
HBS1L, HJV, HK2, HNRNPA1, HNRNPA1L2, HSBP1, HSD17B10, HUS1, HYDIN, IDI1, IGF1R, IL36B, ILK, INTS4, IPPK, IRS2, ITGAV, ITGB1, ITGB5, ITPK1, KATNB1, KIF18B, KIF22, KLF6, KPNA4,
KRT8, KRTAP10-9, KRTAP21-1, KRTAP4-9, KRTAP5-1, LAGE3, LARS2, LCE1F, LCE2C, LCE3A, LENG1, LENG8, LGALS9, LIN9, LLPH, LPCAT3, LRRC3C, LYPLA1, MAP1LC3B2, MBTPS2, MED10, MED7, METTL1, MICOS10, MIMS1,
MIP, MIX23, MPRIP, MRE11, MRPL11, MRPL12, MRPL16, MRPL22, MRPL3, MRPS35, MTIF2, MYRF, NACA2, NDUFA1, NDUFA9, NDUFB1, NDUFB11, NDUFB4, NDUFV1, NFE2L3, NIPBL, NKTR, NR2C2AP, NRDC, NSMCE1,
NSMCE2, NSMCE4A, NUP35, OLA1, ORC2, ORC3, OTUD5, PALB2, PARS2, PC, PCDH10, PDCD6IP, PDCL, PDE12, PDGFRA, PDS5A, PDZK1IP1, PERP, PGP, PHF23, PI4KB, PIGY, PIK3R4, PITRM1, PNKP,
POLR1D, POLR3D, PPA2, PPIH, PPP4R3A, PQBP1, PRDM10, PRDX2, PRORP, PSTK, PTBP1, PTK2, PTMS, PTTG1, PYURF, RANBP1, RARS2, RBM10, RBM15, RBM33, RCC1L, RCC2, REV3L, RFWD3, RMI2,
RNASEK, RNF168, RNF40, RPIA, RPL13A, RPL15, RPL21, RPL23A, RPL35A, RPL36A, RPL6, RPL7L1, RPS10, RPS2, RPSA, RREB1, RRN3, RRP36, RSAD1, RSRC2, RTRAF, RTTN, RUNDC3A, SACK1C, SAP130,
SAR1A, SCYL1, SEC62, SEPHS2, SETDB1, SHLD2, SLC25A18, SLC25A28, SLC25A38, SLC25A5, SLC25A51, SLC29A2, SLC38A2, SLC3A2, SLC7A1, SLF2, SLX4, SMARCA4, SMG1, SMS, SNRNP48, SNRPD3, SOCS3, SOWAHC, SPECC1L,
SPIC, SPRR1B, SRCIN1, SRRM2, SSBP3, ST3GAL1, STAG2, STARD7, STK40, STN1, STRADB, STRIP1, STT3A, SUMO2, SYNPO2L, TADA2A, TAF13, TBC1D28, TBL1XR1, TCERG1, TEAD4, TEN1, TGFBR2, THRSP, TIPARP,
TIPRL, TKT, TLN1, TOMM70, TOR2A, TOX4, TPRKB, TRAPPC2L, TRIM8, TRMT10C, TRMT6, TRMT61A, TRNAU1AP, TSEN34, TSGA10IP, TSHB, TTC39A, TUBD1, TUBG2, TXNDC17, TXNRD1, UBALD2, UBE2S, UBE2T, UBE2V1,
UBE4B, UBR5, UNC50, UQCR11, UQCRB, USE1, UTP14A, VCL, VMA21, VPS29, VPS36, VPS52, VPS53, VPS54, VTI1B, WAC, WAPL, WBP4, WDR36, WDR70, XAGE3, XRCC2, XYLT2, YAP1, YWHAZ,
ZC3H13, ZC3H3, ZEB2, ZFC3H1, ZFR, ZNF143, ZNF730, ZNHIT1, ZRANB2
